GO term: kinetochore
Organism: Candida dubliniensis CD36
Source: Gene Ontology annotations
Aspect: cellular component
Evidence codes: IEA electronic annotation
A multisubunit complex that is located at the centromeric region of DNA and provides an attachment point for the spindle microtubules.
Identifier: GO:0000776
Synonyms: condensed chromosome kinetochore; condensed nuclear chromosome kinetochore
Parent terms: is a intracellular membraneless organelle; is a supramolecular complex; part of condensed chromosome, centromeric region
Child terms with annotated genes: inner kinetochore (3); outer kinetochore (7)

Genes annotated directly: located in, IEA (9):
CDC14, KAR3, YCS4, CD36_32450, CHL4, MIF2, CD36_07680, CDC5, SMC2

Further genes annotated to more specific terms (9):
- ASK1 (Ask1p)
- CD36_01010 (uncharacterized protein)
- CD36_27700 (kinetochore-associated Ndc80 complex subunit)
- CD36_31230 (uncharacterized protein)
- CD36_34770 (uncharacterized protein)
- CD36_84650 (uncharacterized protein)
- DUO1 (Duo1p)
- IPL1 (aurora kinase)
- SPC34 (Spc34p)
